GO term: carbohydrate transport
Species: Canis lupus familiaris
Database: Gene Ontology annotations
Description: The directed movement of carbohydrate into, out of or within a cell, or between cells, by means of some agent such as a transporter or pore. Carbohydrates are a group of organic compounds based of the general formula Cx(H2O)y.
Identifier: GO:0008643
Parent terms: is a transport
Child terms with annotated genes: oligosaccharide transport (4); carbohydrate transmembrane transport (37)
Aspect: biological process
Evidence codes: IBA biological aspect of ancestor; IEA electronic annotation

Genes annotated directly (1):
- SLC50A1 (solute carrier family 50 member 1): involved in, IBA; IEA

Genes annotated directly: involved in, IEA (4):
MFSD2A, LOC610803, MFSD2B, MFSD12

Further genes annotated to more specific terms (38):
ZDHHC7, AQP9, SLC5A4, AQP1, DHRS7C, SLC5A2, SLC5A11, LOC607647, TMEM144, HNF1A, SLC26A7, SLC2A12, SLC2A9, AQP7, AQP2, AQP11, SLC5A9, SLC45A4, SLC2A1, SLC45A2, SLC2A2, SLC2A11, FDFT1, SLC45A3, AQP3,
SLC5A3, SLC23A1, AQP10, SLC2A3, SLC2A8, PDZK1IP1, RAB4B, SLC45A1, LOC489640, SLC5A10, SLC5A1, SLC2A4, SLC2A10
